MAPK7
Homo sapiens, Harmonizome dataset PhosphoSitePlus Substrates of Kinases

mitogen-activated protein kinase 7. The protein encoded by this gene is a member of the MAP kinase family. MAP kinases act as an integration point for multiple biochemical signals, and are involved in a wide variety of cellular processes such as proliferation, differentiation, transcription regulation and development. This kinase is specifically activated by mitogen-activated protein kinase kinase 5 (MAP2K5/MEK5). It is involved in the downstream signaling processes of various receptor molecules including receptor type kinases, and G protein-coupled receptors. In response to extracelluar signals, this kinase translocates to cell nucleus, where it regulates gene expression by phosphorylating, and activating different transcription factors. Four alternatively spliced transcript variants of this gene encoding two distinct isoforms have been reported. [provided by RefSeq, Jul 2008] (NCBI Entrez Gene Database, 5598)

Link: http://www.ncbi.nlm.nih.gov/gene/5598
Set type: kinase
Association: substrate-kinase associations from low-throughput or high-throughput phosphoproteomics data
Measurement: association by data aggregation

Genes (11):
DLG1 ETS1 FOS MAP2K5 MAPK7 MEF2A MEF2C MEF2D NFATC4 PML SGK1
